# regulation of Golgi organization

Organism: Xenopus tropicalis
Source: Gene Ontology annotations
Aspect: biological process
Evidence codes: IBA biological aspect of ancestor

Any process that modulates the frequency, rate or extent of Golgi organization.

Genes annotated directly (2):
- LOC100488374 (uncharacterized LOC100488374): involved in, IBA
- pde4dip (phosphodiesterase 4D interacting protein): involved in, IBA

Further genes annotated to more specific terms (1):
- map2k1 (mitogen-activated protein kinase kinase 1)

Identifier: GO:1903358
Synonyms: regulation of Golgi organisation
Parent terms: is a regulation of organelle organization
Regulates: regulates Golgi organization
Child terms with annotated genes: regulation of Golgi inheritance (1)
